Organism: Homo sapiens
Source: Probes & Drugs

Targets (7):
- GALK1 (galactokinase 1): inhibitor; biochemical pActivity 5.8
- PIM2 (Pim-2 proto-oncogene, serine/threonine kinase): inhibitor; biochemical pActivity 5.78
- STK16 (serine/threonine kinase 16): inhibitor; biochemical pActivity 5.9
- MAPK14 (mitogen-activated protein kinase 14): inhibitor; biochemical pActivity 6.08
- PIK3CD (phosphatidylinositol-4,5-bisphosphate 3-kinase catalytic subunit delta): inhibitor; biochemical pActivity 7.23
- COQ8A (coenzyme Q8A): inhibitor; biochemical pActivity 5.78
- MAPK1 (mitogen-activated protein kinase 1): inhibitor; biochemical pActivity 5.85

Compound: GW775604X
